PMC4084561 F3
Homo sapiens, Enrichr library PFOCR Pathways 2023

Study: PMC4084561
Set type: genes read from a pathway figure of a published paper
Resource: https://pfocr.wikipathways.org/

Genes (9):
TYK2, IRF9, STAT1, STAT2, TNF, SYK, USP18, AGO2, JAK1
